Organism: Candida dubliniensis CD36
Source: Gene Ontology annotations
Aspect: cellular component
Evidence codes: IEA electronic annotation

Genes annotated directly: part of, IEA (11):
- RPL16A (60S ribosomal protein uL13)
- CD36_02180 (60S ribosomal protein uL24)
- MRPL33 (mitochondrial 54S ribosomal protein uL30m)
- MRPL10 (mitochondrial 54S ribosomal protein uL15m)
- CD36_43180 (mitochondrial 54S ribosomal protein uL22m)
- CD36_29940 (mitochondrial 54S ribosomal protein bL32m)
- CD36_50070 (mitochondrial 54S ribosomal protein uL1m)
- CD36_80410 (mitochondrial 54S ribosomal protein uL2m)
- RPL17B (60S ribosomal protein uL22)
- RPL10A (60S ribosomal protein uL1)
- CD36_50160 (mitochondrial 54S ribosomal protein uL14m)

GO term: large ribosomal subunit
The larger of the two subunits of a ribosome. Two sites on the ribosomal large subunit are involved in translation, namely the aminoacyl site (A site) and peptidyl site (P site).
Identifier: GO:0015934
Synonyms: ribosomal large subunit
Parent terms: is a ribosomal subunit
